# PMC10291819-13287 2023 3380 MOESM9 ESM.pdf-5-ACVRL1 ACVRL1

Organism: Homo sapiens
Source: Enrichr library Rummagene kinases
Set type: gene sets mined from supplementary tables of open-access papers
Resource: https://rummagene.com/

Genes (37):
- ANXA8 (annexin A8)
- ANXA8L1 (annexin A8 like 1)
- ATF5 (activating transcription factor 5)
- CBS (cystathionine beta-synthase)
- CDH10 (cadherin 10)
- CHST5 (carbohydrate sulfotransferase 5)
- CHST6 (carbohydrate sulfotransferase 6)
- CLDN11 (claudin 11)
- CLDN14 (claudin 14)
- CSMD2 (CUB and Sushi multiple domains 2)
- DPEP1 (dipeptidase 1)
- EBI3 (Epstein-Barr virus induced 3)
- EDA (ectodysplasin A)
- F2RL1 (F2R like trypsin receptor 1)
- FAT3 (FAT atypical cadherin 3)
- HHIP (hedgehog interacting protein)
- INSYN2B (inhibitory synaptic factor family member 2B)
- KANK4 (KN motif and ankyrin repeat domains 4)
- KCNG1 (potassium voltage-gated channel modifier subfamily G member 1)
- LPXN (leupaxin)
- NOVA1 (NOVA alternative splicing regulator 1)
- OXTR (oxytocin receptor)
- PAPPA2 (pappalysin 2)
- PAQR9 (progestin and adipoQ receptor family member 9)
- PKDCC (protein kinase domain containing, cytoplasmic)
- PTPRH (protein tyrosine phosphatase receptor type H)
- RBP1 (retinol binding protein 1)
- RGS7BP (regulator of G protein signaling 7 binding protein)
- RUMY1 (regulator of UNG2 and MKLN1 interacting yippee protein 1)
- RUMY2 (RUMY family member 2)
- RUMY3 (RUMY family member 3)
- RUMY4 (RUMY family member 4)
- SYBU (syntabulin)
- TENM3 (teneurin transmembrane protein 3)
- TMEM52 (transmembrane protein 52)
- TNFSF4 (TNF superfamily member 4)
- TWIST2 (twist family bHLH transcription factor 2)

Study: PMC10291819
